cytoskeleton organization
Danio rerio, Gene Ontology annotations

A process that is carried out at the cellular level which results in the assembly, arrangement of constituent parts, or disassembly of cytoskeletal structures.

Identifier: GO:0007010
Synonyms: cytoskeleton organisation
Parent terms: is a organelle organization
Child terms with annotated genes: microtubule cytoskeleton organization (253); actin cytoskeleton organization (293); cortical cytoskeleton organization (28); establishment or maintenance of cytoskeleton polarity (2); septin cytoskeleton organization (3); intermediate filament cytoskeleton organization (35); cytoskeletal rearrangement involved in phagocytosis, engulfment (1); postsynaptic cytoskeleton organization (7)
Aspect: biological process
Further genes annotated only to more specific terms: 552
Evidence codes: IBA biological aspect of ancestor; IEA electronic annotation; IGI genetic interaction; IMP mutant phenotype; ISS sequence or structural similarity

Genes annotated directly (7):
- grip2a (glutamate receptor interacting protein 2a): acts upstream of or within, IMP PMID:24967891
- mical2b (microtubule associated monooxygenase, calponin and LIM domain containing 2b): involved in, ISS
- prmt7 (protein arginine methyltransferase 7): acts upstream of or within positive effect, IGI with sdcbp2 (part of epiboly involved in gastrulation with mouth forming second) PMID:30383201; IMP (part of epiboly involved in gastrulation with mouth forming second) PMID:30383201
- fermt2 (FERM domain containing kindlin 2): acts upstream of or within, IMP PMID:18174465
- llgl2 (LLGL scribble cell polarity complex component 2): acts upstream of or within, IMP PMID:15983403
- mical3b (microtubule associated monooxygenase, calponin and LIM domain containing 3b): involved in, ISS
- mical3a (microtubule associated monooxygenase, calponin and LIM domain containing 3a): involved in, ISS

Genes annotated directly: involved in, IBA (17):
fgd1, mast1a, mast1b, mast2, naa25, pacsin1a, pacsin1b, pacsin2, ranbp10, ranbp9, sh3d19, si:ch211-51c14.1, sorbs2b, sorbs3, strip1, strip2, zgc:153284

Genes annotated directly: involved in, IEA (30):
ablim2 fmnl3 agrn sptbn4b fmnl2a sptbn1 cdc42bpb cdc42bpab tln2b vill tuba4l sptbn2 myh9a add1 tln2a svild svilc fmnl2b pak5 svila ablim1b gan ablim1a cap2 fmnl1b
cdc42bpaa fmnl1a dmtn tuba2 myh9b
